Abnormal Splenic Cell Ratio MP:0008826
Mus musculus, Enrichr library MGI Mammalian Phenotype Level 4 2024

Set type: genes associated with a phenotype
Resource: http://www.informatics.jax.org/

Genes (38):
Rel, Jak3, Cbfb, Gnrh1, Slc4a1, Jarid2, Lat, Aicda, Rorc, Ncaph2, Spta1, Sell, Runx2, Bcl2l11, Tnfsf11, Pfdn1, Cbl, Tspan33, Ptprj, Fas, Hmox1, Bbc3, Csf1, Dido1, Zap70,
Hprt1, Npy1r, Fli1, Nkx2-3, Foxn1, Il2rg, Ormdl3, Ikzf1, Rhoh, Ppp1r15a, Vav1, Cd47, Ighm
